Organism: Homo sapiens
Source: Harmonizome dataset GO Cellular Component Annotations 2015
Set type: cellular component

Genes (20):
- GJA1 (gap junction protein alpha 1)
- GJA10 (gap junction protein alpha 10)
- GJA3 (gap junction protein alpha 3)
- GJA4 (gap junction protein alpha 4)
- GJA5 (gap junction protein alpha 5)
- GJA8 (gap junction protein alpha 8)
- GJA9 (gap junction protein alpha 9)
- GJB1 (gap junction protein beta 1)
- GJB2 (gap junction protein beta 2)
- GJB3 (gap junction protein beta 3)
- GJB4 (gap junction protein beta 4)
- GJB5 (gap junction protein beta 5)
- GJB6 (gap junction protein beta 6)
- GJB7 (gap junction protein beta 7)
- GJC1 (gap junction protein gamma 1)
- GJC2 (gap junction protein gamma 2)
- GJC3 (gap junction protein gamma 3)
- GJD2 (gap junction protein delta 2)
- GJD3 (gap junction protein delta 3)
- GJD4 (gap junction protein delta 4)

Set: connexon complex
An assembly of six molecules of connexin, made in the Golgi apparatus and subsequently transported to the plasma membrane, where docking of two connexons on apposed plasma membranes across the extracellular space forms a gap junction. (Gene Ontology, GO_0005922)
Link: http://amigo.geneontology.org/amigo/term/GO:0005922
